Structure: presumptive wing vein L5
Species: Drosophila melanogaster
Database: Alliance of Genome Resources curated wild-type expression
Description: Region of the wing pouch that will develop into wing vein L5.
Identifier: FBbt:00046033
Synonyms: L5 pro-vein; L5 provein
Parent terms: is a presumptive wing vein

Genes expressed here (7):
- ab (abrupt): (wandering third instar larval stage, RNA in situ) PMID:15073155
- aos (argos): (third instar larval stage, in situ reporter) PMID:16815386
- ara (araucan): (third instar larval stage, RNA in situ) PMID:8620542
- caup (caupolican): (third instar larval stage, RNA in situ) PMID:8620542
- Delta (delta): (wandering third instar larval stage, immunohistochemistry) PMID:15073155
- rho (rhomboid): (third instar larval stage, RNA in situ) PMID:16815386
- Sulf1 (Sulfated): (late third instar larval stage, RNA in situ) PMID:21806980
